# absent proamniotic cavity

Organism: Mus musculus (genes given as human orthologs)
Source: Harmonizome dataset MPO Gene-Phenotype Associations
Set type: phenotype
Association: gene-phenotype associations from phenotyping studies of knockout mice
Measurement: association by various assays depending on phenotype

absence of the cavity of the developing embryo that is formed within the epiblast tissue prior to the closing of the proamniotic canal by the amniotic folds (Mammalian Phenotype Ontology, MP_0011198)

Genes (11):
- HNF1B (HNF1 homeobox B)
- NBN (nibrin)
- ZBTB17 (zinc finger and BTB domain containing 17)
- TRAIP (TRAF interacting protein)
- USP7 (ubiquitin specific peptidase 7)
- SBDS (SBDS ribosome maturation factor)
- PRMT1 (protein arginine methyltransferase 1)
- HSP90B1 (heat shock protein 90 beta family member 1)
- PPP1R8 (protein phosphatase 1 regulatory subunit 8)
- GADD45GIP1 (GADD45G interacting protein 1)
- LIMS1 (LIM zinc finger domain containing 1)

Link: http://www.informatics.jax.org/searches/Phat.cgi?id=MP:0011198
